microRNA set: Highly expressed in B cell germinal center
Species: Homo sapiens
Database: miEAA, Cellular miRNAome Highly expressed mature

microRNAs (11):
hsa-miR-191-5p, hsa-miR-142-5p, hsa-miR-92a-3p, hsa-miR-181a-5p, hsa-miR-16-5p, hsa-miR-28-3p, hsa-miR-486-5p, hsa-miR-148a-3p, hsa-miR-21-5p, hsa-let-7a-5p, hsa-let-7f-5p
